Set: abnormal circulating cholesterol level
Species: Mus musculus (genes given as human orthologs)
Database: Harmonizome dataset MPO Gene-Phenotype Associations
Description: anomaly in the amount in the blood of the principal sterol of vertebrates and the precursor of many steroids, including bile acids and steroid hormones; it is a component of the plasma membrane lipid bilayer and of plasma lipoproteins and can be found in all animal tissues (Mammalian Phenotype Ontology, MP_0000180)
Link: http://www.informatics.jax.org/searches/Phat.cgi?id=MP:0000180
Set type: phenotype
Association: gene-phenotype associations from phenotyping studies of knockout mice
Measurement: association by various assays depending on phenotype

Genes (318):
SAR1B, IL1RN, SOAT2, IL10, BSCL2, HNF1A, CRHR2, SAMD4A, STARD10, AQP8, DARS2, LIPC, PIK3C2A, HPN, TBC1D10A, FABP3, IRS1, CIB2, TCEAL9, LCAT, NR1H3, SSTR1, SLC10A2, NSUN2, PLTP,
MAP3K1, PDZK1, G6PC1, GATM, USH1C, APOF, BAG3, LPL, SEC14L2, ACOT11, PEMT, PPARGC1B, SIRT3, LEPR, PSEN1, DHCR24, CTF1, TM9SF4, RSBN1, PDE10A, ABCC6, UBE3B, INPPL1, USP33, UMOD,
OSBPL8, ALMS1, DLG2, MGAT4B, MIA2, LDLR, LIPG, CSPG4, APOA4, NR1D2, SCP2, SFRP5, SOAT1, ANGPTL6, AKAP9, FGF10, SLC37A4, STARD4, APOE, ABCA1, NRCAM, DLK1, VLDLR, ADIPOR2, ALOX5,
GPD2, TRPC3, SCARB1, PPARG, APOB, CHD7, SEC16B, NCOA6, FOXA1, SEC24A, TLR5, ABCB4, NMU, PRKAB1, AMACR, PABPC4, NPC1, GIT2, MOGAT2, NOS2, RNF10, LMF1, SPTLC2, DBI, KCNE3,
CD36, NR2C2, ADGRF5, NPL, NCOA3, DNAJC5G, GPR39, JAK1, SERPINE1, COL4A5, SLC2A8, ADORA2B, SYT1, GHR, MIER1, RGS4, UTS2, SLC51A, STEAP4, FFAR4, LEP, DDI2, NDST3, SIK3, KLB,
NPHP3, PLVAP, PHYH, FAM117B, GHRHR, OSTM1, ARHGDIA, TMEM68, P2RX6, APC, DIO1, WRN, GPAM, CRH, OSMR, FGF21, DHRS2, WHRN, GPIHBP1, TMC6, MLXIPL, SIRT2, IRS2, PIK3CB, HSD11B1,
NR0B2, RETREG3, BBS5, CBX6, MYSM1, SIRT6, ASPM, HIF1AN, SEC61A1, TCF7, TNFSF4, TBC1D2B, TRPC2, JUND, APOA1, LRP5, GPBAR1, G6PC3, ABCG8, CPE, LIPA, MALRD1, ADCY10, GPR12, FGL1,
CES1, OCA2, PARVB, TLR2, CYP19A1, PPARA, GUSB, PCMT1, APOM, MRAP2, P2RY13, GCGR, FGF23, CEBPA, APOA5, PLSCR3, ANGPTL3, ABCG5, VANGL2, SCIMP, AEBP1, MTTP, PLA2G12B, KISS1R, HNF4A,
SMYD2, MARK2, BTK, UACA, CDKN1A, SAA1, GNMT, MBTPS1, APOBEC1, TXNIP, MSTN, BBS4, CLPS, MECP2, KIT, CDH23, CACNG3, CLOCK, AGL, PITX3, MTA1, REG3G, MPV17, ADCYAP1, PON2,
ADIPOR1, ABCC2, STK32A, MYO6, FTO, FABP6, RRM2B, KDM3A, SLC27A5, CAT, ACADS, SREBF1, CXCL14, MCF2L, APOA2, RAPGEF3, DIXDC1, PEX2, LCH, RORA, KMT2B, UHMK1, LIPE, CCDC77, LPIN1,
NR5A2, NR1H4, ELMOD1, ATXN2, MIR122, PITPNM1, NR1D1, PNLIP, TUB, TNS2, HTR2C, SERTAD2, CYP27A1, PRLHR, LDLRAP1, SNAP47, MARK4, PNPLA2, AHCYL1, DBN1, SERF1A, PON1, BRD2, APOC1, SLC3A1,
GNAS, DLL1, AP2A2, SMPD1, CDKN1B, ANGPTL4, KMT5B, PLA2G15, GCK, EPM2A, CYP8B1, ASNS, OED, NPC1L1, ACTB, PPARD, SETD1A, GPR26, ABCA7, POR, APOC3, ARSK, XPNPEP1, PRKAR2B, TSHR,
BCO1, KPNA1, FABP2, ELOVL6, FOXO1, WWOX, MYO7A, SLC16A2, SLCO1B3, DUSP1, BHMT, SERPINA12, LAMB2, PRKCI, NOS3, PCSK9, PLAGL2, ESR1
